Disease: Non-squamous non-small cell lung cancer
Species: Homo sapiens
Database: DisGeNET, all sources
UMLS: C4324656
Class: Neoplastic Process

Score 0.1 to 0.3 (1):
EGFR

Score below 0.1, mostly text-mined (19):
ALK, NKX2-1, CD274, KRAS, TTF1, CCNB1, EGF, ERCC1, MET, MTHFR, PIK3CA, PIK3CB, PIK3CD, PIK3CG, RET, STK11, TYMS, VEGFA, VIM
